Organism: Homo sapiens
Source: ChEA3, ReMap ChIP-seq library
Content: genes near the strongest ChIP-seq peaks of the factor, merged over experiments

Putative targets (1446):
ICAM5, ICAM4, BHLHE40-AS1, TRIM7, CIRBP-AS1, LINC01962, BHLHE40, CIRBP, PPFIA3, C19orf73, MIDN, HOXB6, HOXB3, SYNGR3, FAM174C, GFER, NOXO1, FAAP20, IZUMO1, NOS3, HOXB8, LIN7B, KCNH2, HRC, DDIT4,
RASIP1, DDIT4-AS1, ATP5F1D, ACTB, TRIM41, MIR4638, SOX12, MIR5188, NR1D1, TBL3, IRF2BP1, UBC, ICAM1, DBP, TMEM107, HOXB5, BORCS6, SIRT7, MAFG, MILIP, H3C4, SNORD118, H2AC7, H2BC7, EMILIN1,
FTL, RNF151, NRSN2, H4C4, TRPM4, GSK3A, OST4, NRSN2-AS1, H4C5, SNORA78, SNHG9, MIR3188, RPS2, FUT1, JUND, FGF21, LENEP, CA11, RNU6-927P, ZNF598, NPW, MALAT1, SNORA64, CBARP, KHK,
SNORA10, PRKCZ-AS1, TAPBP, STUB1, VAMP2, ATG9B, JMJD8, TRIB3, ZBTB7B, ABCB8, ERF, RHOF, PCGF1, ZGLP1, WDR24, MBOAT7, TSEN34, RPS9, LBX2, RHBDL1, ZBTB22, LINC01089, TLCD1, LBX2-AS1, FLAD1,
PCYT2, SETD1B, PER1, SLC4A2, MIR4530, NEK8, PLEKHG2, NDUFB10, ASIC3, CDK5, RGL2, MSL1, SNORD3J, HNRNPF, CBFA2T3, RN7SL219P, BBC3, MIR185, MAD2L1BP, GTPBP2, TLX2, ZFP36, AGBL5-IT1, MRPL24, HCG14,
SNORD4B, SNORD42A, TUBB, HSPA1A, DGCR8, IQCN, NQO2, HSPA1L, ASIC4, LINC01011, PSD, HOXB9, FOXA3, SNORD4A, LRRC25, MDC1, LSM2, SSBP4, TULP2, ARID3A, NUCB1, SYMPK, SDF2L1, PRCC, PIM2,
RPL3L, CCDC142, MIR3190, H2BC8, TTC31, FBXL15, H2AC8, BAX, RHEBL1, RNASEH2A, SNORD42B, DQX1, MRPL53, PRDX2, MLLT11, HOXB4, MIR10A, MIR6737, CCDC106, PPP1R15A, RHOT2, MIR6834, RPL18, ISG20L2, RPL23A,
MIR4258, DAXX, SKI, METTL25B, WDR46, SPHK2, NPB, HTRA2, PFDN6, RAD23A, GADD45GIP1, CREB3L4, C19orf67, CRTC2, MIR612, MOGS, FAM78A, AUP1, CCDC116, MIR3618, CKS1B, UNC45A, SLC39A1, MIR301B, HOXB-AS4,
MIR1306, H2BC6, SHC1, MAMSTR, RAB34, ISG15, MIR130B, ZNF526, HES4, HSPA1B, DEDD2, PDE4A, MIR106B, MIR93, MIR25, COPS6, AP4M1, DDAH2, ZMYND8, U2AF2, DHH, CRACR2B, CUEDC2, HEXIM1, MCM7,
HDDC3, CLIC1, SAMD1, KMT2D, AURKB, MSH5, MIR6873, ZNF213-AS1, SERPINH1, KISS1R, MSH5-SAPCD1, CDC37, FLOT1, IER3-AS1, CD151, VARS1, CDC42SE1, COPZ1, NFE2, MIR6515, GABPB2, TRAF4, ELF4, E2F3, MIR6835,
PYCR1, MIR6883, FBXL16, ZNF581, IER3, MIR1199, GYS1, ZNF580, SCARB1, LINC00963, HMGA1, RUVBL2, JUNB, H4C2, PNPLA2, YDJC, CALR, MIR3189, TMEM198, PLEKHA4, SERTAD1, DAND5, CHPF, MIR425, NDUFAF3,
MYPOP, TRIP6, MIR191, MISP3, MIR6875, NEAT1, EFNA2, SMIM29, STAT5A, LINC01971, ALYREF, LTBP4, ZNF3, MIR1181, SLC35A2, GRIN2D, H3C2, IER2, STX10, KLF16, DALRD3, MAST1, ANAPC11, MIR146B, WBP1,
H2BC5, RTBDN, KDELR1, FDX2, PPP1R16A, CIC, RALGDS, FOXH1, H2AC4, RECQL4, LRRC14, SRRT, R3HDM4, SYT5, CDC42EP4, ZFTRAF1, KIFC2, RNU6-930P, H3C6, DNAAF3, LY6G6C, H1-4, SPEN, SLC33A2, IRF3,
FASTK, BCL2L12, CXXC5-AS1, RHOG, SP9, SERPINB6, AGBL5-AS1, RPS16, H4C1, MIR196A1, RSPH9, PPP1R13L, SUPT5H, POLR1G, FARSA, TOR4A, SACK1E, SCO2, MYADML2, ESYT1, ZC3H10, HSPBP1, JTB, TONSL, SLC12A9-AS1,
CXXC5, CCDC9, SNHG32, BRSK1, SESN2, INO80B-WBP1, POLR2L, MDC1-AS1, INO80B, PDLIM7, TMEM143, SYNGR4, H3C1, TSPAN4, MINCR, SLC38A2, RPL41, GPT, SEPTIN1, NAXE, TRIM27, MIR5684, FOXO3, TMUB1, SNORD48,
LASP1, H2BC4, H2AC6, MPIG6B, TMEM273, PROCA1, LINC01353, DENND4B, SNORA52, RN7SL128P, ZNF696, C1orf56, HOXB7, RN7SL353P, TYMP, PLCD3, PIEZO1, BAHCC1, GDF15, RPL27, B3GALT4, METRN, NRARP, ZCCHC3, WDR6,
COASY, WDR18, RNU6-2, SNORD96A, PRMT1, PTCH1, TMEM259, TANGO2, PPT2-EGFL8, ABT1, HSP90AB1, HSD17B1, PPT2, LRRC24, PRRT1, RNU6-950P, PLPP7, ARVCF, LINC01970, ACBD4, PIDD1, UFSP1, TNNI3, RPLP2, LSM4,
FARSA-AS1, CIMAP1B, SNORD95, LINC01816, CDT1, AHNAK, SPINT2, PTP4A2, DLGAP1-AS2, BCL7B, CTDSP1, LINC01305, VTRNA1-1, CNN2, NHERF2, LY6G6D, YWHAG, ZNF771, SNORD52, ZNF213, TNRC18, AGAP3, CTSW, EFEMP2, CNPY4,
FIBP, UBL4A, PPP1R14A, DYNC2I1, CDKN2C, H4C8, H2BC3, TAF6, EEF1G, H1-1, C8orf82, FAF1, GMPPA, TMC4, MED29, IFI35, SLC34A1, SLC16A3, PAF1, OCEL1, LY6G6E, PIH1D1, ALDH16A1, PCBP1-AS1, MIR3132,
H3C3, VTRNA1-2, HEXIM2, MIR4690, SIPA1, SERTAD3, MIR6747, IMPDH2, UBE2M, CHMP2A, MZF1-AS1, MLX, FSCN1, CCDC85B, ZNF487, EHD1, EGFL8, ATP5IF1, DUS3L, MIR23A, MIR27A, BCR, MIR24-2, SCARNA2, GLI4,
RNH1, GIPC3, NUCB1-AS1, MIR6787, CHIT1, TBC1D14, ZFP36L2, RREB1, TMEM167B, CHMP4A, MDP1, GPATCH4, MAN2A2, PTP4A3, NAGLU, SLC10A3, GP1BB, B4GALT1-AS1, CUTA, ZNF48, LAGE3, SEPTIN5, LINC01126, WDR90, UQCRH,
LRRC41, B4GALT1, PYGO2, PPIL2, REXO1, SYNGAP1, ZNF692, CSNK1D, MIR1908, PERM1, TUBB1, ZNF217, F11R, MIR192, BCL6B, GATA2, MIR194-2, RUNDC1, TTC24, TONSL-AS1, PTGES3L-AARSD1, ZMAT2, PTGES3L, ZNF672, MIR5088,
EPHB4, MIR497HG, EPB41, U2AF1L4, RBMX, HARS1, NR4A2, HARS2, PSENEN, MIR6807, LY6G6F, LINC00324, FHOD1, MIR4740, APBA3, H1-2, MIR6088, MIR6721, ZBTB35, MRPL54, MIR4647, MBLAC1, CTF1, BCL7C, NOL3,
LIN37, SLC12A9, GATA2-AS1, SLC17A7, IGFLR1, NBEAL2, CCND3, TRABD2A, TPGS1, STX5, TAF8, NAA40, WDR74, RNU2-2, ABHD16A, DNAJC8, TBC1D10C, SMAD3, NRM, ANTKMT, MIR26B, SNORD61, RCCD1, MIR762, EZR,
CFL1, MIR497, RNU6-1238P, TMSB10, MIR3143, MIR194-2HG, VPS52, RPS18, RACK1, H2AC12, MIR195, H2BC12, DCXR, MED15, KLHL22, RCOR2, VTRNA1-3, MIAT, ABCC4, CTSZ, NCAPH2, ROM1, ZNF784, BTG2-DT, CCDC57,
TBL2, TRIM28, BTG2, EML3, RMI2, MIR6893, HES7, MSRB1, TUT1, PRX, RPL23, GALK1, PPP1R18, RNU6-850P, EZR-AS1, EGFL7, HDGF, MIR6514, TMEM223, HRAS, ABHD17A, CCNL2, LINC00656, TSKS, LRRC56,
AURKAIP1, TBXA2R, HSF4, PGPEP1, MIR4646, GRIN3B, LMF2, RN7SL525P, TSC22D2, DOK3, FOXN2, CACTIN-AS1, PFN3, STIM1, NR2F6, ERCC1, PTPN18, RNU6-841P, NXF1, SLC35B2, ZFYVE28, RN7SL513P, FOSB, MATCAP1, ORAI2,
MIR6748, C1orf232, ZNF593, CCDC12, ACHE, MTA2, TMEM179B, CFAP99, RNU6-761P, GUK1, CDK4, PRR22, SNORA21, TSSK4, C20orf96, TOB2, C10orf95-AS1, GTF3C2, TRAPPC14, MARCHF9, ZC3HAV1, RN7SL697P, ID3, PHF23, STAT5B,
RNU2-45P, DPM2, ZSCAN12, MIR4489, ABCA7, PHF1, ENTREP3, ZNF764, GBA1, GAL3ST4, CYBRD1, H1-3, VWA7, SCAMP5, N4BP3, MIR126, RAC3, RPP25, GRK6, PSMG4, MRPL40, SYT3, AP2A1, MIF4GD, MIR6794,
AGBL5, PPP1CA, SAPCD1, ZNF688, MIR4487, SLC39A13, MBD6, TUBB2B, CPEB4, MIR4687, DDIT3, NELFB, CARNS1, DHDH, FBXO31, APRT, GABARAP, DPF1, ACBD5, LINC01556, MIR5695, RNU6-118P, ZNF358, BACC1, MCOLN1,
MIR4658, ADM5, YY1, RAB13, GGA3, PLEKHG4, ANXA2R, MZF1, B3GAT3, C6orf47, SNORA21B, SAPCD1-AS1, CCDC9B, MIR4738, CRABP2, MRPS7, EFNA3, TMPO-AS1, DLL3, SCRN2, MIR6750, TMPO, RPS6KB2, C10orf95, SEMA4C,
DVL2, ARL2, ARL2-SNX15, NEDD8-MDP1, MAP3K11, PCNX3, UNK, GMPR2, NEDD8, DCTN2, GPS1, RPS11, LINC01623, IFRD2, POC1B-GALNT4, JUN, SYCE2, CAPN10-DT, CAPN10, SCAF1, POC1B, GJC2, C6orf47-AS1, THBS3, JUN-DT,
PIGO, ELP6, MUS81, CLN8, FRMD8, SOCS1, ARMC5, RFNG, MTX1, ACTN4, RNU6-9, PIGV, TAF6L, TRMT1, POC1B-AS1, MED16, ATP5F1E, MIR616, RGS14, ATG16L2, STPG3-AS1, NACC1, PPM1N, SCAMP3, SNORD35B,
RASSF1-AS1, RPL8, CATSPERQ, ZNF517, RUBCN, RPL13A, SNORD32A, SNORD33, SNORD34, SNORD35A, H1-6, LYL1, USE1, BATF2, IRF2BP2, ODAD1, MNT, CPT1C, DLGAP1-AS1, SLC52A2, MIR6850, DAZAP1, DYNLT4, PLK3, ELAPOR1,
H1-0, MIR6132, CSNK2B, ALOXE3, RNASEK-C17orf49, STARD10, CFAP276, CREB3L2, GDPD5, TRADD, RNASEK, NAA80, ARAP1, HYAL3, ALOX12-AS1, GALNT4, MIR92B, CYP27B1, C19orf81, C3orf18, ETFB, LGALS1, DDX41, PRDX5, TRMT112,
EXOC3L1, BTBD19, KLHDC7B, AKR1D1, VEGFA, EMP3, CYSRT1, GRWD1, HSD17B8, ANP32B, ZBTB45, H3-3B, H4C3, RXRB, SACK1H, MIR4664, IQANK1, FAM110D, FBXL8, SLC39A7, ZIC5, GCAT, CLCF1, GAMT, RNU6-317P,
RASSF1, DNAJC22, BAG6, RNF208, TUBB4B, MAP1LC3B, DLX2, ZNF629, ZMYND10-AS1, GPANK1, CLDND2, TMEM250, CNKSR1, BNIPL, DLX2-DT, RNA5SP478, APOM, SPACA4, KCNK15-AS1, KCNK15, HEMK1, EEF1AKMT3, FTH1, PA2G4, MIR6855,
MRPL12, CTCFL, SNORA80C, KIF11, MIR6749, C1orf116, MIR4736, KCTD2, MUC1, MMP11, SLC25A10, RNF224, RNY4P10, AGRN, SPRY4, FBXL6, PALM3, KIF5A, CHCHD10, F12, STOML2, SLC34A3, MYL11, PMPCA, TEX22,
RRAS, ENTR1, HNRNPL, SPRY4-AS1, MIR6879, LMBR1L, MHENCR, AGPAT1, ZFP36L1, IQGAP3, STPG3, CDK2, H4C9, ZIC2, TNNT1, RTKN, E2F4, SNORD22, EEIG1, GTF2H4, LRRC46, BAZ2A, CYTH2, NDOR1, PFKFB2,
VARS2, TMEM203, DND1, MRPL10, GMEB2, RN7SL657P, SLC25A45, RN7SL750P, LAMTOR4, PHGR1, RNU6-362P, MIR29B2, RNF5, RN7SL385P, RN7SL811P, MYMX, SLC29A1, METTL1, MIR219A1, JARID2-AS1, JARID2, SNAPC4, CIMIP2A, EIF2B4, RN7SL466P,
SNX17, SH3BP5L, CUL1, LONP1, SNORD30, SHKBP1, CBR1, PARP16, RNU5A-1, TBC1D10B, NFKB2, CATSPERD, MRPL4, KCNJ14, MIR324, CASC3, LINC02901, TPRN, RNA5SP392, ZNHIT2, TUSC2, C22orf15, NDUFV1-DT, NDUFV1, RPS6KB2-AS1,
PIP5KL1, MIR3124, RING1, UFC1, MIR150, ISYNA1, NUP153, KLF11, SLC11A1, POLR2G, ATP5F1B, SNORD59A, LILRB3, RN7SL573P, RTN2, ANKRD39, RNU5B-1, ANKRD23, SNORD28, DEDD, MAZ, SCRT1, FLT3LG, MIR29C, TRPT1,
DNAJC4, RPL22, FBXL18, ZNF34, NUDT22, MCRIP2, FYTTD1, PRICKLE3, MAPKAPK3, SNORD27, DESI1, XRCC6, RAX2, RNU4ATAC15P, HNRNPA1, KPTN, NAPA-AS1, CDC73, PEX12, NCOA4, THAP11, NFKBIE, ANKMY1, MRPL49, ESRRA,
SNORD26, PSMC3IP, METTL26, CBX5, TM9SF1, STMN3, FAU, SP6, MRPL20, SNORD25, GSTP1, RTEL1, SLC6A6, GLRX2, CISH, NKG7, ZNF7, SNHG1, SLC3A2, WDR55, EFNA4, FADS1, AP2B1, HSPB6, ZMYND10,
IL23A, OTUD5, TDP2, ACOT13, DMWD, PAN2, PROSER3, DLG4, GPATCH3, SHB, COL11A2, COQ8B, ITPKC, MIR4284, TP53RK, RN7SL326P, NUTF2, NUDC, SCYL1, CMBL, CATSPER4, RNF187, SETD4, WDR13, ZP3,
RNF207, ZNF628, LMAN2, RNU1-108P, LINC01977, USP21, MIR6833, DPP7, SNORD46, FAM3A, TIMM17B, HYAL2, HYAL1, PPM1F, SNORD55, ZNF843, SLC9A5, TMED2, PTPRCAP, SUMO3, MIR5093, RGS9BP, FOSL1, TM7SF2, MIR5004,
DISP2, CENPT, RNU6-992P, CYB561D2, NPRL2, PAICS, RTEL1-TNFRSF6B, SNORD38A, FES, TPI1, NOTUM, NAA10, RPS8, PPAT, INAFM2, ATP5PD, FANCG, ARHGAP4, MDM4, ISOC2, PROSER2-AS1, PQBP1, CBX8, TUBB2A, GFY,
RNPEPL1, ZFP41, ARHGDIA, VPS28, PEX11G, ANKRD27, E2F2, PYCR3, NUP98, MIR4640, RNU7-1, COX5A, C12orf57, MRPL58, SLC67A1, LY6G5B, PGAP2, FKBPL, PPP1R35, CATSPERZ, PTH2, FCRLB, MIR639, MIR6854, AMN1,
MIR142, SLC16A13, KRTCAP2, LSMEM2, DNAJB1, NTRAS, LINC00887, PRRT2, CHID1, RABAC1, TRIM46, TAOK2, PCBP1, FAM228B, ZNF837, H2AC11, VPREB3, SF3B6, ZNF775, C1orf52, CORO1C, RMND5B, H2BC11, SLC2A1, SLC2A1-DT,
SNORA70, TAFAZZIN, QSOX2, GANAB, ZNF175, SNX15, RPS27, MIR6872, NANOS3, NOL12, BEST4, VMA22, DNASE1L1, RN7SL395P, PDXP, PPTC7, PNPLA6, RNU6-722P, VEGFB, GATAD2A, FCGRT, IMP4, GPC2, SYNCRIP, SLC25A42,
FOS, STAG3, MFSD12, RPL12, SNORA65, C9orf50, LRSAM1, CCDC163, MMACHC, DGAT1, HNRNPUL1, DRC7, CSPP1, RNA5SP124, CCNF, LINC02525, PPIL1, HCG20, VSIG10L, HAPSTR1, VAT1, SLC67A1-AS, ZNF513, P4HB, KLK14,
DPH2, ATP6V0B, ACADVL, MIR148B, ZCWPW1, DOK1, HAGHL, PPOX, CCDC78, FURIN, TBC1D2, LINC02453, ELP5, MEPCE, TMEM151B, RN7SKP249, PTPN6, ZNF497, RNA5SP473, RND2, EEF1D, TIGD5, SLC50A1, NUDT19, ZNF70,
SNORD7, HFE, ESYT2, SLC25A22, PPP6R1, NANOS2, SELENOV, PMEL, DPM3, LRRC23, CCDC88B, TSSK3, LMNTD2, STX1A, HSPB1, TAF13, DUSP12, RASSF7, OAZ1, GBGT1, MRPL55, MIR4692, SLC13A3, NR0B2, CDC34,
JSRP1, NARF, SPATS2, MIR4505, VIM, GPN2, DMPK, RAB5B, RPS5, C1QL4, PEDS1, ZSWIM3, PEDS1-UBE2V1, ADCK5, TGFB1I1, CUX1, ACOT8, LY6G5C, RENBP, TBX1, MIR661, RNU1-52P, PAGR1, HIRA, LINC02482,
VAPA, RHOC, PLEKHH3, TINF2, MRPL33, MIR4754, ZNF576, SRRM5, TESK2, MIR6786, PCBP4, ABHD14A-ACY1, RNU6-1088P, IRGQ, GRIN1, PBXIP1, C22orf39, CTDNEP1, GFUS, MIR7155, ATF6B, PANO1, ST6GAL1, PHF13, RNU6-195P,
PUM1, HMG20B, ANGPTL6, PPAN-P2RY11, PPAN, PLEKHN1, C6orf89, MIR210HG, MIR210, MIR6510, CEP192, RNU5E-6P, RNVU1-34, CENPX, SNORD24, SNORD36B, SNORD36A, SNORD36C, MICOS13, RPL7A, VIM-AS1, MIR6758, MED22, MPDU1, MRPS6,
SLC1A5, F2RL3, TECR, KXD1, ID1, OR2V2, MIR6751, RARA-AS1, FKBP2, S100A5, IL40, SIX5, MYL12B, HSD11B1L, SLC8A2, TSPOAP1, MCL1, SLC5A3, TP53I3, MIR6816, HIRIP3, IBA57-DT, DUS1L, S100A3, IGF2BP3,
FKBP5, SPATA2L, AGER, H4C6, HIPK1-AS1, KRT15, LINC01694, RN7SKP91, IBA57, NME1-NME2, PLXNA3, FAM131A, AGAP2, PDE4C, NME1, INO80E, MIR6853, GBA2, ARID3B, CFAP119, DLEU2

Transcription factor: CREB3L1 (cAMP responsive element binding protein 3 like 1)
